Organism: Homo sapiens
Source: Harmonizome dataset GO Biological Process Annotations 2025
Set type: biological process
Association: gene-biological process associations from curated gene annotations
Measurement: association by literature curation

Genes (93):
- JAK2 (Janus kinase 2)
- STX3 (syntaxin 3)
- ABI3BP (ABI family member 3 binding protein)
- SAA2 (serum amyloid A2)
- CIB1 (calcium and integrin binding 1)
- TNFSF18 (TNF superfamily member 18)
- ALOX15 (arachidonate 15-lipoxygenase)
- TGM2 (transglutaminase 2)
- PKP3 (plakophilin 3)
- RELL2 (RELT like 2)
- FUT3 (fucosyltransferase 3 (Lewis blood group))
- SPAM1 (sperm adhesion molecule 1)
- IL12B (interleukin 12B)
- CHRD (chordin)
- CXCL12 (C-X-C motif chemokine ligand 12)
- ZFHX3 (zinc finger homeobox 3)
- EPHA4 (EPH receptor A4)
- ADGRG1 (adhesion G protein-coupled receptor G1)
- PPP3CA (protein phosphatase 3 catalytic subunit alpha)
- CD47 (CD47 molecule)
- ADAM9 (ADAM metallopeptidase domain 9)
- YWHAG (tyrosine 3-monooxygenase/tryptophan 5-monooxygenase activation protein gamma)
- ATM (ATM serine/threonine kinase)
- CITED2 (Cbp/p300 interacting transactivator with ED-rich tail 2)
- IBSP (integrin binding sialoprotein)
- MDK (midkine)
- PDGFB (platelet derived growth factor subunit B)
- RNASE10 (ribonuclease A family member 10 (inactive))
- MEGF10 (multiple EGF like domains 10)
- EPB41L4B (erythrocyte membrane protein band 4.1 like 4B)
- P2RY12 (purinergic receptor P2Y12)
- FUT7 (fucosyltransferase 7)
- FRMD5 (FERM domain containing 5)
- HACD1 (3-hydroxyacyl-CoA dehydratase 1)
- FBLN2 (fibulin 2)
- PKP1 (plakophilin 1)
- LIMS1 (LIM zinc finger domain containing 1)
- SFRP2 (secreted frizzled related protein 2)
- RNASE1 (ribonuclease A family member 1, pancreatic)
- VEGFA (vascular endothelial growth factor A)
- IL12A (interleukin 12A)
- TMEM102 (transmembrane protein 102)
- C1QBP (complement C1q binding protein)
- RHOD (ras homolog family member D)
- AZU1 (azurocidin 1)
- NCOA3 (nuclear receptor coactivator 3)
- AFDN (afadin, adherens junction formation factor)
- RSU1 (Ras suppressor protein 1)
- LAMA2 (laminin subunit alpha 2)
- LAMB1 (laminin subunit beta 1)
- TNFRSF18 (TNF receptor superfamily member 18)
- NODAL (nodal growth differentiation factor)
- HTN1 (histatin 1)
- LMNB2 (lamin B2)
- CCL21 (C-C motif chemokine ligand 21)
- CCR7 (C-C motif chemokine receptor 7)
- STX4 (syntaxin 4)
- NDNF (neuron derived neurotrophic factor)
- AGR2 (anterior gradient 2, protein disulphide isomerase family member)
- NPNT (nephronectin)
- PRSS2 (serine protease 2)
- VIT (vitrin)
- TGFB2 (transforming growth factor beta 2)
- DUSP28 (dual specificity phosphatase 28)
- LIF (LIF interleukin 6 family cytokine)
- PPM1F (protein phosphatase, Mg2+/Mn2+ dependent 1F)
- PRKD2 (protein kinase D2)
- SYK (spleen associated tyrosine kinase)
- NRG1 (neuregulin 1)
- NID1 (nidogen 1)
- ARL2 (ARF like GTPase 2)
- FSTL3 (follistatin like 3)
- TNF (tumor necrosis factor)
- PRKCA (protein kinase C alpha)
- CCL5 (C-C motif chemokine ligand 5)
- TFE3 (transcription factor binding to IGHM enhancer 3)
- LAMC1 (laminin subunit gamma 1)
- CCDC80 (coiled-coil domain containing 80)
- ECM2 (extracellular matrix protein 2)
- REXO2 (RNA exonuclease 2)
- P4HB (prolyl 4-hydroxylase subunit beta)
- SIRPG (signal regulatory protein gamma)
- NCKAP1L (NCK associated protein 1 like)
- LAMA1 (laminin subunit alpha 1)
- TPM1 (tropomyosin 1)
- CNKSR3 (CNKSR family member 3)
- ITGAV (integrin subunit alpha V)
- DSG2 (desmoglein 2)
- RET (ret proto-oncogene)
- ERBB2 (erb-b2 receptor tyrosine kinase 2)
- FOXC2 (forkhead box C2)
- ADAM8 (ADAM metallopeptidase domain 8)
- PTPRJ (protein tyrosine phosphatase receptor type J)

Gene list: positive regulation of cell adhesion
Any process that activates or increases the frequency, rate or extent of cell adhesion. (Gene Ontology, GO_0045785)
Link: http://amigo.geneontology.org/amigo/term/GO:0045785
